Compound: ETIDRONIC ACID
Species: Homo sapiens
Database: Probes & Drugs

Targets (6):
- ATP6V1A (ATPase H+ transporting V1 subunit A): inhibitor
- LMNA (lamin A/C): biochemical pActivity 5.9
- PTPRS (protein tyrosine phosphatase receptor type S): inhibitor
- SLC25A4 (solute carrier family 25 member 4): inhibitor
- SLC25A5 (solute carrier family 25 member 5): inhibitor
- SLC25A6 (solute carrier family 25 member 6): inhibitor
